photoreceptor cell morphogenesis
Homo sapiens, Gene Ontology annotations

The process in which the structures of a photoreceptor cell are generated and organized. This process occurs while the initially relatively unspecialized cell is acquiring the specialized features of a photoreceptor cell, a sensory cell that reacts to the presence of light. An example of this is found in Drosophila melanogaster.

Identifier: GO:0008594
Parent terms: is a cell morphogenesis involved in neuron differentiation; part of photoreceptor cell development
Aspect: biological process
Evidence codes: IBA biological aspect of ancestor; IEA electronic annotation; IMP mutant phenotype; ISS sequence or structural similarity

Genes annotated directly (4):
- TMEM216 (transmembrane protein 216): involved in, ISS
- CDHR1 (cadherin related family member 1): involved in, IMP PMID:23044944
- CFAP418 (cilia and flagella associated protein 418): involved in, ISS; IBA; IEA
- MFSD2A (MFSD2 lysolipid transporter A, lysophospholipid): acts upstream of or within, ISS (occurs in camera-type eye; part of retina morphogenesis in camera-type eye)
